Organism: Mus musculus
Source: miEAA, miRWalk Pathways mature

microRNAs (2):
- mmu-miR-340-5p
- mmu-miR-26a-5p

microRNA set: WP164 Glutathione metabolism
